# ABplaaaaap

Organism: Caenorhabditis elegans
Source: WormBase anatomy annotations

embryonic cell

Genes expressed here (4):
- egl-18 (Putative transcription factor egl-18): WBPaper00004833
- elt-6 (Transcription factor elt-6): WBPaper00004833
- hcp-3 (Histone H3-like centromeric protein hcp-3): uncertain, WBPaper00005281
- ten-1 (EGF-like domain-containing protein;Teneurin-1;Tox-GHH domain-containing protein): WBPaper00025239

Genes expressed here: WBPaper00040986 (5):
- die-1 (C2H2-type domain-containing protein)
- eor-1 (C2H2-type domain-containing protein;Zinc finger protein)
- fkh-4 (Forkhead box protein fkh-4)
- lin-32 (Protein lin-32)
- zip-8 (bZIP transcription factor 8)

Identifier: WBbt:0005845
Parent terms: is a embryonic cell
